# arginase activity

Organism: Canis lupus familiaris
Source: Gene Ontology annotations
Aspect: molecular function
Evidence codes: IBA biological aspect of ancestor; IEA electronic annotation

Catalysis of the reaction: L-arginine + H2O = L-ornithine + urea.

Genes annotated directly (3):
- AGMAT (agmatinase (putative)): enables, IEA
- ARG1 (arginase 1): enables, IEA; IBA
- ARG2 (arginase 2): enables, IEA

Identifier: GO:0004053
Parent terms: is a hydrolase activity, acting on carbon-nitrogen (but not peptide) bonds, in linear amidines
